# GDP-fucose biosynthesis

Organism: Rattus norvegicus
Source: Reactome, Enrichment Map gene sets
Note: members projected from human orthologs

Genes (6):
Fcsk Fpgt Fuom Gfus Gmds Slc35c1

Identifier: 10185723
